Organism: Caenorhabditis elegans
Source: Gene Ontology annotations
Aspect: biological process
Evidence codes: IEA electronic annotation; IGI genetic interaction; IMP mutant phenotype

Genes annotated directly (40):
- ins-6 (putative insulin-like peptide beta-type 5): involved in, IMP (happens during response to salt) PMID:24013594
- gcy-5 (Receptor-type guanylate cyclase gcy-5): involved in, IMP PMID:19523832
- gcy-27 (Receptor-type guanylate cyclase gcy-27): involved in, IGI with egl-4 PMID:23874221; IMP PMID:23874221; IEA
- pde-5 (putative 3',5'-cyclic phosphodiesterase pde-5): involved in, IGI with pde-1, pde-2, pde-3 PMID:23664973; IEA
- rgs-1 (RGS domain-containing protein;Regulator of G-protein signaling rgs-1): involved in, IGI with egl-4 PMID:23874221; IGI with rgs-3 PMID:23874221; IMP (occurs in ASH) PMID:23874221
- daf-18 (Phosphatidylinositol 3,4,5-trisphosphate 3-phosphatase and dual-specificity protein phosphatase daf-18): involved in, IGI with egl-30 (has input sodium chloride; occurs in ASER) PMID:20837997; IGI with pkc-1 (has input sodium chloride; occurs in ASER) PMID:20837997; IGI with akt-1 (has input sodium chloride) PMID:20837997; IGI with age-1 (has input sodium chloride) PMID:20837997; 2 more
- gcy-1 (Receptor-type guanylate cyclase gcy-1): involved in, IMP PMID:19523832; IEA
- che-13 (Intraflagellar transport protein che-13): involved in, IMP PMID:2428682
- dyf-3 (Clusterin-associated protein 1 homolog): involved in, IMP PMID:23664973
- pde-3 (Phosphodiesterase;putative 3',5'-cyclic phosphodiesterase pde-3): involved in, IGI with pde-1, pde-2, pde-5 PMID:23664973
- gcy-4 (Receptor-type guanylate cyclase gcy-4): involved in, IGI with gcy-22 PMID:19523832; IMP PMID:19523832; IEA
- odr-1 (guanylate cyclase): involved in, IGI with egl-4 PMID:23874221; IMP PMID:23874221; IEA
- dyf-2 (WD repeat-containing protein dyf-2): involved in, IMP PMID:16957054
- clr-1 (Receptor-type tyrosine-protein phosphatase;protein-tyrosine-phosphatase): involved in, IMP PMID:29742100
- gcy-33 (Soluble guanylate cyclase gcy-33;guanylate cyclase): involved in, IGI with egl-4 PMID:23874221; IMP PMID:23874221
- unc-31 (Calcium-dependent secretion activator): involved in, IMP (happens during response to salt) PMID:24013594
- gcy-7 (Guanylate cyclase;Receptor-type guanylate cyclase gcy-7): involved in, IGI with gcy-6 PMID:19523832; IEA
- unc-119 (Protein unc-119): involved in, IMP PMID:8582641
- gcy-14 (Receptor-type guanylate cyclase gcy-14): involved in, IMP PMID:19523832; IMP (occurs in ASEL) PMID:23664973; IEA
- pde-2 (putative 3',5'-cyclic phosphodiesterase pde-2): involved in, IGI with pde-1, pde-5, pde-3 PMID:23664973; IEA
- daf-25 (Dauer abnormal formation protein 25): involved in, IMP PMID:21124868
- che-3 (Cytoplasmic dynein 2 heavy chain 1): involved in, IMP PMID:10790327
- ben-1 (Tubulin beta chain): involved in, IMP PMID:2592410
- odr-4 (Odorant response abnormal protein 4): involved in, IMP PMID:9590179
- gcy-6 (Receptor-type guanylate cyclase gcy-6): involved in, IGI with gcy-7 PMID:19523832; IMP PMID:19523832; IEA
- gcy-22 (Receptor-type guanylate cyclase gcy-22): involved in, IGI with gcy-4 PMID:19523832; IMP PMID:19523832; IGI with daf-18 (has input sodium chloride) PMID:20837997; IEA
- tax-4 (Cyclic nucleotide-gated channel): involved in, IMP PMID:8893027
- gap-3 (Ras-GAP domain-containing protein;SH2 domain-containing protein): involved in, IGI with gap-1 PMID:26469632
- pde-1 (Phosphodiesterase;putative 3',5'-cyclic phosphodiesterase pde-1): involved in, IGI with pde-2, pde-5, pde-3 PMID:23664973
- pkc-1 (Protein kinase C;Protein kinase C-like 1B): involved in, IGI with daf-18 (has input sodium chloride; occurs in ASER) PMID:20837997; IMP (has input sodium chloride; occurs in ASER) PMID:20837997
- che-1 (C2H2-type domain-containing protein;Transcription factor che-1): involved in, IMP PMID:19523832; IMP (has input sodium chloride; occurs in ASE) PMID:20837997; IMP PMID:23664973
- rgs-3 (RGS domain-containing protein;Regulator of G-protein signaling rgs-3): involved in, IGI with egl-4 PMID:23874221; IGI with rgs-1 PMID:23874221; IMP (occurs in ASH) PMID:23874221
- akt-1 (Serine/threonine-protein kinase akt-1): involved in, IGI with daf-18 (has input sodium chloride) PMID:20837997
- ncs-1 (Neuronal calcium sensor 1): involved in, IMP PMID:23664973
- egl-4 (cGMP-dependent protein kinase;cGMP-dependent protein kinase egl-4): involved in, IGI with odr-1 PMID:23874221; IGI with rgs-1 PMID:23874221; IGI with gcy-33 PMID:23874221; IGI with gcy-34 PMID:23874221; 3 more
- tax-6 (Serine/threonine-protein phosphatase 2B catalytic subunit): involved in, IGI with ttx-3 PMID:11879652; IMP PMID:11879652; IMP PMID:23664973
- gcy-34 (Soluble guanylate cyclase gcy-34): involved in, IGI with egl-4 PMID:23874221; IMP PMID:23874221
- age-1 (Phosphatidylinositol 3-kinase age-1): involved in, IGI with daf-18 (has input sodium chloride) PMID:20837997
- gap-1 (C2 domain-containing protein;GTPase Activating Protein family;Ras GTPase-activating protein gap-1): involved in, IGI with gap-3 PMID:26469632
- bli-4 (Endoprotease bli-4): involved in, IMP (happens during response to salt) PMID:24013594

Genes annotated directly: involved in, IEA (4):
- gcy-17 (Receptor-type guanylate cyclase gcy-17)
- gcy-19 (Guanylate cyclase)
- gcy-20 (Receptor-type guanylate cyclase gcy-20)
- gcy-3 (Guanylate cyclase;Receptor-type guanylate cyclase gcy-3)

Shown not to apply (1):
- gcy-5 : involved in, IMP PMID:16547101

Further genes annotated to more specific terms (190):
bbs-8, C03H5.7, C03H5.9, C06B3.1, C55A1.1, casy-1, ceh-37, daf-11, daf-22, dcr-1, dgk-3, elpc-1, elpc-3, F10A3.12, F59A1.15, fbf-1, gcy-28, gpa-2, grk-2, hot-2, hot-3, hot-4, hot-5, hot-8, hot-9,
hpl-2, ins-7, K05D4.9, K10C9.4, mut-7, nep-2, nrde-3, odr-10, odr-3, olrn-1, R10E8.5, sra-11, srx-97, str-1, str-101, str-102, str-103, str-106, str-108, str-109, str-111, str-112, str-113, str-114, str-115,
str-116, str-118, str-119, str-120, str-121, str-123, str-124, str-125, str-129, str-130, str-131, str-134, str-135, str-136, str-138, str-139, str-140, str-141, str-143, str-144, str-145, str-146, str-148, str-149, str-150,
str-151, str-153, str-154, str-155, str-156, str-158, str-159, str-160, str-161, str-162, str-163, str-164, str-165, str-166, str-168, str-169, str-170, str-171, str-172, str-173, str-174, str-175, str-177, str-178, str-180,
str-181, str-182, str-185, str-187, str-188, str-190, str-193, str-196, str-198, str-199, str-2, str-200, str-204, str-205, str-206, str-207, str-208, str-209, str-211, str-214, str-217, str-220, str-221, str-222, str-225,
str-226, str-227, str-228, str-229, str-230, str-231, str-232, str-233, str-236, str-238, str-240, str-243, str-244, str-245, str-246, str-247, str-248, str-249, str-250, str-252, str-253, str-254, str-255, str-256, str-257,
str-258, str-260, str-261, str-262, str-263, str-264, str-267, str-268, str-3, str-77, str-78, str-79, str-81, str-82, str-83, str-84, str-85, str-86, str-87, str-88, str-89, str-90, str-92, str-93, str-94,
str-96, str-97, str-99, T06C12.11, tbx-2, ttx-3, vdac-1, W08G11.5, Y19D10A.1, Y19D10A.2, Y37H2C.4, Y45G12C.10, Y45G12C.6, Y6E2A.1, Y9C9A.5

GO term: chemosensory behavior
Behavior that is dependent upon the sensation of chemicals.
Identifier: GO:0007635
Synonyms: behavioral response to chemical stimulus; behavioural response to chemical stimulus; chemosensory behaviour
Parent terms: is a behavior; part of response to chemical
Child terms with annotated genes: olfactory behavior (197)
